Phenotype: chitin deposition: increased
Species: Candida albicans SC5314
Database: Candida Genome Database phenotype annotations
Description: The pattern of chitin deposition in the cell wall.

Genes whose perturbation gives this phenotype (17):
- ARV1 (sterol homeostasis protein): null, heterozygous diploid, classical genetics PMID:40801327; null, homozygous diploid, classical genetics PMID:40801327
- BIG1 (Big1p): null, homozygous diploid, classical genetics, increased cell wall chitin PMID:16552067
- EPT1: overexpression, homozygous diploid, classical genetics PMID:31792076
- FEN1 (fatty acid elongase): null, homozygous diploid, classical genetics PMID:28079132
- FEN12 (fatty acid elongase): null, homozygous diploid, classical genetics PMID:28079132
- HAP2 (Hap2p): null, homozygous diploid, classical genetics PMID:40819981
- HAP5 (Hap5p): null, homozygous diploid, classical genetics PMID:40819981
- KEX2 (kexin): null, homozygous diploid, classical genetics PMID:32365492
- MCD4 (mannose-ethanolamine phosphotransferase): repressible, heterozygous diploid, classical genetics, repressing conditions (doxycycline) PMID:31073667
- OCH1 (Och1p): null, homozygous diploid, classical genetics, increased cell wall chitin PMID:16263704
- PGA62 (Pga62p): null, homozygous diploid, classical genetics PMID:18765290
- PHR1 (Phr1p): null, homozygous diploid, classical genetics PMID:18765290
- ROT1 (Rot1p): repressible, heterozygous diploid, classical genetics, under both low and completely repressed conditions PMID:42042339
- SAP10 (aspartyl protease SAP10): null, homozygous diploid, classical genetics, increased cell wall chitin PMID:16269404
- SAP9 (aspartyl protease): null, homozygous diploid, classical genetics, increased cell wall chitin PMID:16269404
- SUR7 (Sur7p): null, homozygous diploid, classical genetics PMID:18799621
- XOG1 (glucan 1,3-beta-glucosidase): null, homozygous diploid, classical genetics, increased staining with chitin-binding fluorochromes PMID:9308184
